Gene list: FER
Organism: Homo sapiens
Source: Harmonizome dataset KEA Substrates of Kinases
Set type: kinase
Association: substrate-kinase associations from low-throughput or high-throughput phosphoproteomics data
Measurement: association by data aggregation
fer (fps/fes related) tyrosine kinase. The protein encoded by this gene is a member of the FPS/FES family of non-transmembrane receptor tyrosine kinases. It regulates cell-cell adhesion and mediates signaling from the cell surface to the cytoskeleton via growth factor receptors. Alternative splicing results in multiple transcript variants. A related pseudogene has been identified on chromosome X. [provided by RefSeq, Apr 2015] (NCBI Entrez Gene Database, 2241)
Link: http://www.ncbi.nlm.nih.gov/gene/2241

Genes (9):
CTTN, STAT3, EGFR, NSF, AR, PECAM1, FER, JUP, CTNNB1
